Gene set: MP_ABNORMAL_MUSCLE_ELECTROPHYSIOLOGY
Species: Mus musculus
Database: MSigDB 2026.2.Mm, Mammalian Phenotype Ontology
Description: any functional anomaly of the musculature as it relates to electrical phenomena
Exact source: MP:0004145

Members (33):
- Chn1 (chimerin 1)
- Clcn1 (chloride channel, voltage-sensitive 1)
- Kcnh2 (potassium voltage-gated channel, subfamily H (eag-related), member 2)
- Anxa11 (annexin A11)
- Cacng1 (calcium channel, voltage-dependent, gamma subunit 1)
- Orm1 (orosomucoid 1)
- Synm (synemin, intermediate filament protein)
- Scyl1 (SCY1-like 1 (S. cerevisiae))
- Fbn2 (fibrillin 2)
- Dmd (dystrophin, muscular dystrophy)
- Stac3 (SH3 and cysteine rich domain 3)
- Hspg2 (perlecan (heparan sulfate proteoglycan 2))
- Ank1 (ankyrin 1, erythroid)
- Gyg1 (glycogenin 1)
- Casq1 (calsequestrin 1)
- Dnm2 (dynamin 2)
- Trdn (triadin)
- Dst (dystonin)
- Cacna1s (calcium channel, voltage-dependent, L type, alpha 1S subunit)
- Ryr1 (ryanodine receptor 1, skeletal muscle)
- Neb (nebulin)
- Pcdha9 (protocadherin alpha 9)
- Atp2b1 (ATPase, Ca++ transporting, plasma membrane 1)
- Scn4a (sodium channel, voltage-gated, type IV, alpha)
- Scamp5 (secretory carrier membrane protein 5)
- Cacna1c (calcium channel, voltage-dependent, L type, alpha 1C subunit)
- Cacna1a (calcium channel, voltage-dependent, P/Q type, alpha 1A subunit)
- Esr2 (estrogen receptor 2 (beta))
- Entpd1 (ectonucleoside triphosphate diphosphohydrolase 1)
- Ar (androgen receptor)
- Musk (muscle, skeletal, receptor tyrosine kinase)
- Cacna2d1 (calcium channel, voltage-dependent, alpha2/delta subunit 1)
- Zfp106 (zinc finger protein 106)
